anauxetic dysplasia 2
Xenopus laevis, Alliance of Genome Resources disease annotations

A spondyloepimetaphyseal dysplasia that is has material basis in homozygous or compound heterozygous mutation in the POP1 gene on chromosome 8q22.

Identifier: DOID:0080962
Synonyms: ANXD2; POP1-RELATED CONDITION
Parent terms: is a autosomal recessive disease; is a anauxetic dysplasia
Evidence codes: IEA electronic annotation

Associated genes (1):
- pop1.L (POP1 homolog, ribonuclease P/MRP subunit L homeolog): implicated via orthology, IEA based on POP1 (Hsa)
